# Dpysl5

Organism: Mus musculus
Source: miEAA, miRTarBase mature

microRNAs (2):
mmu-miR-17-5p mmu-miR-541-5p
